Structure: cerebrospinal fluid
Species: Mus musculus
Database: Alliance of Genome Resources curated wild-type expression
Identifier: EMAPA:36849
Parent terms: is a body fluid or substance
Aspect: anatomical structure

Genes expressed here (1):
- Apoe (apolipoprotein E): (TS28, western) PMID:21518694
